# RNA polymerase II transcription factor complex (GO:0090575)

Organism: Danio rerio
Source: FishEnrichr library GO Cellular Component 2018
Set type: genes annotated to a Gene Ontology cellular component

Genes (77):
- ascl1a (achaete-scute family bHLH transcription factor 1a)
- ascl1b (achaete-scute family bHLH transcription factor 1b)
- cbfb (core-binding factor subunit beta)
- cdk7 (cyclin dependent kinase 7)
- cxxc1a (CXXC finger protein 1a)
- cxxc1b (CXXC finger protein 1b)
- ddit3 (DNA damage inducible transcript 3)
- ercc3 (ERCC excision repair 3, TFIIH core complex helicase subunit)
- gtf2a1 (general transcription factor IIA, 1)
- gtf2a1l (general transcription factor IIA subunit 1 like)
- gtf2a2 (general transcription factor IIA, 2)
- gtf2e1 (general transcription factor IIE subunit 1)
- gtf2e2 (general transcription factor IIE subunit 2)
- gtf2f2a (general transcription factor IIF subnit 2a)
- gtf2f2b (general transcription factor IIF subunit 2b)
- gtf2h1 (general transcription factor IIH subunit 1)
- gtf2h2 (general transcription factor IIH subunit 2)
- gtf2h3 (general transcription factor IIH subunit 3)
- gtf2h4 (general transcription factor IIH subunit 4)
- hif1al (hypoxia inducible factor 1 subunit alpha, like)
- max (myc associated factor X)
- med14 (mediator complex subunit 14)
- med17 (mediator complex subunit 17)
- med18 (mediator of RNA polymerase II transcription, subunit 18 homolog (yeast))
- med31 (mediator complex subunit 31)
- med4 (mediator complex subunit 4)
- med6 (mediator complex subunit 6)
- med8 (mediator complex subunit 8)
- mnat1 (MNAT1 component of CDK activating kinase)
- nfyba (nuclear transcription factor Y, beta a)
- nfybb (nuclear transcription factor Y, beta b)
- nfyc (nuclear transcription factor Y, gamma)
- nr1d1 (nuclear receptor subfamily 1, group d, member 1)
- nr1d2b (nuclear receptor subfamily 1, group D, member 2b)
- nr1d4a (nuclear receptor subfamily 1, group D, member 4a)
- nr1d4b (nuclear receptor subfamily 1, group D, member 4b)
- nr1h3 (nuclear receptor subfamily 1, group H, member 3)
- nr1h4 (nuclear receptor subfamily 1, group H, member 4)
- nr1h5 (nuclear receptor subfamily 1, group H, member 5)
- nr1i2 (nuclear receptor subfamily 1, group I, member 2)
- nr5a1a (nuclear receptor subfamily 5, group A, member 1a)
- nr5a1b (nuclear receptor subfamily 5, group A, member 1b)
- nr5a2 (nuclear receptor subfamily 5, group A, member 2)
- nr5a5 (nuclear receptor subfamily 5, group A, member 5)
- pparaa (peroxisome proliferator-activated receptor alpha a)
- pparab (peroxisome proliferator-activated receptor alpha b)
- pparda (peroxisome proliferator-activated receptor delta a)
- ppardb (peroxisome proliferator-activated receptor delta b)
- pparg (peroxisome proliferator-activated receptor gamma)
- raraa (retinoic acid receptor, alpha a)
- rarab (retinoic acid receptor, alpha b)
- rarga (retinoic acid receptor gamma a)
- rargb (retinoic acid receptor, gamma b)
- rb1 (retinoblastoma 1)
- si:dkey-219c3
- supt3h (SPT3 homolog, SAGA and STAGA complex component)
- taf1 (TAF1 RNA polymerase II, TATA box binding protein (TBP)-associated factor)
- taf11 (TAF11 RNA polymerase II, TATA box binding protein (TBP)-associated factor)
- taf12 (TAF12 RNA polymerase II, TATA box binding protein (TBP)-associated factor)
- taf13 (TATA-box binding protein associated factor 13)
- taf2 (TAF2 RNA polymerase II, TATA box binding protein (TBP)-associated factor)
- taf3 (TAF3 RNA polymerase II, TATA box binding protein (TBP)-associated facto)
- taf4 (TATA-box binding protein associated factor 4)
- taf4b (TAF4B RNA polymerase II, TATA box binding protein (TBP)-associated factor)
- taf6 (TAF6 RNA polymerase II, TATA box binding protein (TBP)-associated factor)
- taf6l (TAF6-like RNA polymerase II, p300/CBP-associated factor (PCAF)-associated factor)
- taf7 (TAF7 RNA polymerase II, TATA box binding protein (TBP)-associated factor)
- taf8 (TAF8 RNA polymerase II, TATA box binding protein (TBP)-associated factor)
- taf9 (TAF9 RNA polymerase II, TATA box binding protein (TBP)-associated factor)
- tbp (TATA box binding protein)
- tbpl1 (TBP-like 1)
- tbpl2 (TATA box binding protein like 2)
- thraa (thyroid hormone receptor alpha a)
- thrab (thyroid hormone receptor alpha b)
- thrb (thyroid hormone receptor beta)
- vdra (vitamin D receptor a)
- vdrb (vitamin D receptor b)
